HELT (helt bHLH transcription factor)
Homo sapiens, ChEA3, GTEx co-expression library

Content: the 300 genes whose expression follows the factor's most closely across GTEx samples

Co-expressed genes (300):
DMKN, LY6G6C, CTNNBIP1, HS3ST6, WFDC5, KRTDAP, ALOXE3, TGM5, ACER1, KRT80, SERPINA12, ABCA12, NKPD1, THEM5, ALOX12B, KLC3, PSAPL1, BPIFC, EFNA3, PLA2G4F, IFFO2, RNF227, POU2F3, ADGRF2P, LIPM,
GJB3, LINC02247, LAMB4, SBSN, GJB4, TNS4, LORICRIN, TMEM45A, CLDN1, TINCR, KCNK7, CASP14, GAN, GATA3, NIPAL4, KPLCE, IL20RA, DEGS1, TMPRSS13, TUFT1, CALML5, PKP1, HOXC13-AS, DLX5, LYPD6B,
ADGRF4, SDR9C7, LGALS7, GSDMA, POF1B, AADACL2, CAMSAP3, KRT10, KLK5, LYPD5, KPRP, COL17A1, DLX3, CDSN, RDH12, ASPRV1, IGFL3, TRIM35, HOPX, SERPINB7, DSC1, LGALSL, LCE2B, TLCD3A, KRT1,
IL37, ATP6V1C2, ANKRD35, CYP4F22, CLEC2A, SLC46A2, XKRX, UNC93A, PERP, AHNAK2, EDDM13, DSG1, CASZ1, PNLIPRP3, TFAP2A, ETV3, HR, FLG2, RORA, LCE1C, KRT77, FOXN1, IL17RE, ZNF750, SPTLC3,
PLA2G4E, PPP1R13L, EXPH5, KLF4, DSP, RNF39, SLC39A2, LCE1A, TRIM29, BLMH, C3orf52, PLA2G2F, C6orf15, NECTIN4, LCE1B, DEGS2, KLK7, SPPL3, ABHD12B, BNIPL, LIPK, FGF22, SDR42E1, SERPINB5, DSC3,
IGFL2, PARD6G, LRP4-AS1, KRT23, LCE2C, RAB40C, SP6, JUP, TET3, IL20RB, FLG, ACVR2A, RAPGEFL1, LINC00640, KLRF2, LCE5A, CERS3, ELOVL4, SACK1G, C2CD4D, TMEM86A, SPTSSB, CDHR1, IL38, LCE6A,
LAMTOR4, ACVR1B, MYCL, SACK1C, EPHX3, TP63, RDH13, IL36B, ACAD9, FAM110A, IRX3, BICD2, IRF6, OVCH2, LCE1F, EPHB3, IL36RN, ARHGEF5, TREX2, IDE, EFNA4, LONRF1, GPRIN2, DNASE1L2, RALBP1,
DAPL1, PNPLA1, RPS6KB2, LINC01527, GJB5, MLANA, MLIP-IT1, CARD14, GAL3ST4, TRPM1, CENPP, LCE2D, LINC01805, PGLYRP3, LCE4A, NLRP10, SACK1B, SDC1, REEP4, LCE2A, ZNF57, LRIT2, PLA2G4E-AS1, ZNF273, XCR1,
CARD18, EEF2K, UGT3A2, STARD5, IL36R, OVOL1-AS1, PPP1R14C, CCL27, TFAP2C, CAPNS2, KRT14, LCE1D, EGFR, TYR, LINC00681, SLC10A6, SIK1, SAPCD1, SMAD5-AS1, LINC01550, PGLYRP4, SERPINB8, PKP3, SERPINB12, SPINT3,
LINC02067, C5orf46, ZNF385A, SDR16C5, COL7A1, LINC02560, VAV3, OR5P3, TOP6BL, ARHGEF19, NR1D1, CLTB, RPLP1, CWH43, TNFRSF19, SYT8, EPHB6, LCE1E, IRX4, CD1A, IRX2, ATP13A5, OR5P2, STK24, CD207,
WNT3, KRT2, TRPV3, GLTP, ZBTB7B, PHLDB3, ALDH3B2, DLX4, VANGL2, BTBD16, CA6, KLK11, ADAM15, CPA4, CST6, CDC42BPG, ELOVL1, LINC02518, DCT, WNT16, PLA2G3, MFSD2A, SLURP1, SGPL1, SLC35F2,
ATP7A, PIGC, LINC02570, LINC01254, METRNL, HNRNPA1P33, GRHL2, PLEKHN1, PGAP2, BAIAP2, NIPAL1, RARG, LINC00592, ELL3, CCDC120, WNT7B, BARD1, SLC12A9-AS1, ADCK2, XG, GGT6, IL18, GPR87, TMEM254, KLF3
